resistance to chemicals: decreased (nocodazole)
Saccharomyces cerevisiae S288C, Saccharomyces Genome Database phenotype annotations

Parent terms: is a resistance to chemicals: decreased

Genes whose perturbation gives this phenotype (128):
- PFK26 (6-phosphofructo-2-kinase): null, heterozygous diploid, systematic mutation set PMID:24360837
- TEA1 (Tea1p): overexpression, classical genetics PMID:18617996
- PLC1 (phosphatidylinositol phospholipase C): null, classical genetics PMID:10779349
- LHP1 (tRNA maturation protein LHP1): reduction of function, systematic mutation set PMID:34663920
- BET4 (Rab geranylgeranyltransferase BET4): overexpression, classical genetics PMID:18617996
- HSP82 (Hsp90 family chaperone HSP82): reduction of function, systematic mutation set PMID:34663920
- ECM22 (Ecm22p): reduction of function, systematic mutation set PMID:34663920
- MTR3 (exosome non-catalytic core subunit MTR3): reduction of function, classical genetics PMID:21919057
- RPS30A (40S ribosomal protein eS30 RPS30A): null, heterozygous diploid, systematic mutation set PMID:24360837
- BUB1 (protein kinase BUB1): activation, classical genetics PMID:21298086
- PFD1 (prefolding complex chaperone subunit): null, heterozygous diploid, systematic mutation set PMID:24360837; null, homozygous diploid, systematic mutation set PMID:24360837
- PPM1 (leucine carboxy methyltransferase): null, classical genetics PMID:11038366
- YML084W: null, heterozygous diploid, systematic mutation set PMID:24360837; null, homozygous diploid, systematic mutation set PMID:24360837
- IME2 (protein kinase IME2): overexpression, classical genetics PMID:18617996
- STU1 (Stu1p): null, heterozygous diploid, systematic mutation set PMID:24360837
- MRH1 (Mrh1p): overexpression, classical genetics PMID:18617996
- SNT309 (Snt309p): null, homozygous diploid, systematic mutation set PMID:24360837
- RRP4 (exosome non-catalytic core subunit RRP4): conditional, classical genetics, permissive temperature (25°C) PMID:21919057
- MAD3 (Mad3p): null, classical genetics PMID:17406666; reduction of function, classical genetics PMID:17406666
- YJL009W: null, heterozygous diploid, systematic mutation set PMID:24360837
- CCT5 (chaperonin-containing T-complex subunit CCT5): null, heterozygous diploid, systematic mutation set PMID:24360837
- MCD1 (kleisin alpha): conditional, classical genetics, permissive temperature (25°C) PMID:9491073
- CCT2 (chaperonin-containing T-complex subunit CCT2): null, heterozygous diploid, systematic mutation set PMID:24360837
- MNN10 (alpha-1,6-mannosyltransferase): overexpression, classical genetics PMID:18617996
- SWC3 (Swc3p): null, homozygous diploid, systematic mutation set PMID:24360837
- ALF1 (Alf1p): null, homozygous diploid, systematic mutation set PMID:24360837
- PIL1 (lipid-binding protein PIL1): reduction of function, systematic mutation set PMID:34663920
- RRT14 (Rrt14p): reduction of function, systematic mutation set PMID:34663920
- GID11 (Gid11p): overexpression, classical genetics PMID:18617996
- PAN2 (poly(A)-specific ribonuclease): null, homozygous diploid, systematic mutation set PMID:24360837
- GPI14 (glycosylphosphatidylinositol-alpha 1,4 mannosyltransferase I): null, heterozygous diploid, systematic mutation set PMID:24360837
- CHD1 (chromatin-remodeling ATPase CHD1): reduction of function, systematic mutation set PMID:34663920
- IML2 (Iml2p): null, heterozygous diploid, systematic mutation set PMID:24360837
- SGT2 (Sgt2p): overexpression, classical genetics PMID:18617996
- PSP2 (Psp2p): null, homozygous diploid, systematic mutation set PMID:24360837
- CDC55 (protein phosphatase 2A regulatory subunit CDC55): null, classical genetics PMID:8994825; null, classical genetics PMID:9001215
- SUR7 (Sur7p): overexpression, classical genetics PMID:18617996
- RDL2 (thiosulfate sulfurtransferase RDL2): overexpression, classical genetics PMID:18617996
- CSE1 (importin-alpha export receptor): conditional, classical genetics, permissive temperature (30°C) PMID:8336709
- PAN3 (PAN-complex poly(A)-binding subunit PAN3): null, homozygous diploid, systematic mutation set PMID:24360837
- HCM1 (Hcm1p): null, homozygous diploid, systematic mutation set PMID:24360837
- DPH2 (2-(3-amino-3-carboxypropyl)histidine synthase): null, heterozygous diploid, systematic mutation set PMID:24360837
- MMF1 (isoleucine biosynthesis protein MMF1): null, heterozygous diploid, systematic mutation set PMID:24360837
- RLI1 (Fe-S cluster-binding ribosome biosynthesis protein): overexpression, classical genetics PMID:18617996
- CHO2 (phosphatidylethanolamine N-methyltransferase): null, heterozygous diploid, systematic mutation set PMID:24360837
- YHR131C (uncharacterized protein): overexpression, classical genetics PMID:18617996
- TPD3 (protein phosphatase 2A structural subunit TPD3): null, classical genetics PMID:9001215
- MIG3 (Mig3p): overexpression, classical genetics PMID:18617996
- ATG26 (sterol 3-beta-glucosyltransferase): overexpression, classical genetics PMID:18617996
- RPL19B (60S ribosomal protein eL19 RPL19B): reduction of function, systematic mutation set PMID:34663920
- ACC1 (acetyl-CoA carboxylase ACC1): reduction of function, classical genetics PMID:21919057
- NUP2 (nucleoporin NUP2): reduction of function, systematic mutation set PMID:34663920
- CST9 (SUMO ligase CST9): overexpression, classical genetics PMID:18617996
- ARP4 (Arp4p): null, heterozygous diploid, systematic mutation set PMID:24360837
- SGN1 (Sgn1p): overexpression, classical genetics PMID:18617996
- TUB3 (alpha-tubulin TUB3): null, heterozygous diploid, systematic mutation set PMID:24360837; null, homozygous diploid, systematic mutation set PMID:24360837
- HTZ1 (histone H2AZ): null, homozygous diploid, systematic mutation set PMID:24360837
- CCT4 (chaperonin-containing T-complex subunit CCT4): null, heterozygous diploid, systematic mutation set PMID:24360837
- TCP1 (chaperonin-containing T-complex alpha subunit TCP1): null, heterozygous diploid, systematic mutation set PMID:24360837
- SPT2 (Spt2p): null, homozygous diploid, systematic mutation set PMID:24360837
- CIN2 (GTPase-activating protein CIN2): null, classical genetics PMID:2407611; null, homozygous diploid, systematic mutation set PMID:24360837
- EFT2 (elongation factor 2): reduction of function, systematic mutation set PMID:34663920
- ARP6 (Arp6p): null, homozygous diploid, systematic mutation set PMID:24360837
- GEA2 (Arf family guanine nucleotide exchange factor GEA2): overexpression, classical genetics PMID:18617996
- VPS71 (Vps71p): null, homozygous diploid, systematic mutation set PMID:24360837
- YJL015C: null, heterozygous diploid, systematic mutation set PMID:24360837
- PDR17 (phosphatidylinositol transporter): overexpression, classical genetics PMID:18617996
- MSH2 (mismatch repair ATPase MSH2): null, heterozygous diploid, systematic mutation set PMID:24360837
- MTR2 (Mtr2p): reduction of function, classical genetics PMID:21919057
- AVO2 (Avo2p): overexpression, classical genetics PMID:18617996
- HEL2 (E3 ubiquitin-protein ligase HEL2): overexpression, classical genetics PMID:18617996
- YPK1 (serine/threonine protein kinase YPK1): reduction of function, systematic mutation set PMID:34663920
- YLR287C (uncharacterized protein): null, heterozygous diploid, systematic mutation set PMID:24360837
- SET3 (histone-binding protein SET3): overexpression, classical genetics PMID:18617996
- GAT4 (Gat4p): overexpression, classical genetics PMID:18617996
- SWC5 (Swc5p): null, homozygous diploid, systematic mutation set PMID:24360837
- PBS2 (mitogen-activated protein kinase kinase PBS2): overexpression, classical genetics PMID:18617996
- APM2 (Apm2p): null, heterozygous diploid, systematic mutation set PMID:24360837
- ARG81 (Arg81p): null, heterozygous diploid, systematic mutation set PMID:24360837
- HOS3 (histone deacetylase): overexpression, classical genetics PMID:18617996
- MTR4 (ATP-dependent RNA helicase MTR4): reduction of function, classical genetics PMID:21919057
- CIN4 (Arf family GTPase CIN4): null, classical genetics PMID:2407611; null, homozygous diploid, systematic mutation set PMID:24360837
- MMR1 (Mmr1p): null, classical genetics PMID:17697349
- CCT6 (chaperonin-containing T-complex subunit CCT6): null, heterozygous diploid, systematic mutation set PMID:24360837
- COQ11 (ubiquinone biosynthesis protein COQ11): null, heterozygous diploid, systematic mutation set PMID:24360837
- FTR1 (high-affinity iron permease FTR1): overexpression, classical genetics PMID:18617996
- YPR015C (uncharacterized protein): overexpression, classical genetics PMID:18617996
- SPO77 (Spo77p): overexpression, classical genetics PMID:18617996
- CIN1 (Cin1p): null, classical genetics PMID:2407611
- ALG6 (dolichyl-P-Glc:Man(9)GlcNAc(2)-PP-dolichol alpha-1,3-glucosyltransferase): overexpression, classical genetics PMID:18617996
- RBL2 (Rbl2p): null, heterozygous diploid, systematic mutation set PMID:24360837; null, homozygous diploid, systematic mutation set PMID:24360837
- ABF1 (DNA-binding protein ABF1): overexpression, classical genetics PMID:18617996
- DIS3 (exosome catalytic subunit DIS3): reduction of function, classical genetics PMID:21919057
- PTR2 (Ptr2p): null, homozygous diploid, systematic mutation set PMID:24360837
- YRR1 (Yrr1p): null, homozygous diploid, systematic mutation set PMID:24360837
- MTH1 (Mth1p): overexpression, classical genetics PMID:18617996
- GIM5 (Gim5p): null, homozygous diploid, systematic mutation set PMID:24360837
- RSC8 (Rsc8p): null, heterozygous diploid, systematic mutation set PMID:24360837
- EMW1 (tetratricopeptide repeat-containing protein EMW1): null, heterozygous diploid, systematic mutation set PMID:24360837
- YJR056C (uncharacterized protein): reduction of function, systematic mutation set PMID:34663920
- PRP19 (E3 ubiquitin-protein ligase PRP19): null, heterozygous diploid, systematic mutation set PMID:24360837
- RPS29B (40S ribosomal protein uS14 RPS29B): null, homozygous diploid, systematic mutation set PMID:24360837
- RPD3 (histone deacetylase RPD3): reduction of function, systematic mutation set PMID:34663920
- RPA43 (DNA-directed RNA polymerase I subunit RPA43): reduction of function, systematic mutation set PMID:34663920
- PAC2 (Pac2p): null, heterozygous diploid, systematic mutation set PMID:24360837; null, homozygous diploid, systematic mutation set PMID:24360837
- YDR010C (uncharacterized protein): null, heterozygous diploid, systematic mutation set PMID:24360837; null, homozygous diploid, systematic mutation set PMID:24360837
- RPS14A (40S ribosomal protein uS11 RPS14A): reduction of function, systematic mutation set PMID:34663920
- VMA2 (H(+)-transporting V1 sector ATPase subunit B): reduction of function, systematic mutation set PMID:34663920
- MZM1 (Mzm1p): overexpression, classical genetics PMID:18617996
- VAS1 (valine--tRNA ligase): overexpression, classical genetics PMID:18617996
- VTC4 (Vtc4p): overexpression, classical genetics PMID:18617996
- TUB2 (beta-tubulin): reduction of function, classical genetics PMID:28013290
- YPL247C (uncharacterized protein): overexpression, classical genetics PMID:18617996
- YER188W (uncharacterized protein): null, heterozygous diploid, systematic mutation set PMID:24360837
- YML053C (uncharacterized protein): overexpression, classical genetics PMID:18617996
- ERG5 (C-22 sterol desaturase): null, homozygous diploid, systematic mutation set PMID:24360837
- QRI5 (mitochondrial 37S ribosomal protein mS38 QRI5): null, homozygous diploid, systematic mutation set PMID:24360837
- BIK1 (Bik1p): null, homozygous diploid, systematic mutation set PMID:24360837
- CSE2 (Cse2p): conditional, classical genetics PMID:8336709
- CCT3 (chaperonin-containing T-complex subunit CCT3): null, heterozygous diploid, systematic mutation set PMID:24360837
- YDR187C: null, heterozygous diploid, systematic mutation set PMID:24360837
- SWR1 (chromatin-remodeling protein SWR1): null, heterozygous diploid, systematic mutation set PMID:24360837; null, homozygous diploid, systematic mutation set PMID:24360837
- EBP2 (Ebp2p): reduction of function, classical genetics PMID:15515129
- NCL1 (tRNA (cytosine-C5-)-methyltransferase): null, homozygous diploid, systematic mutation set PMID:24360837
- RPL8A (60S ribosomal protein eL8 RPL8A): null, homozygous diploid, systematic mutation set PMID:24360837
- RFA1 (replication factor A subunit protein RFA1): overexpression, classical genetics PMID:18617996
- SNQ2 (ATP-binding cassette transporter SNQ2): null, heterozygous diploid, systematic mutation set PMID:24360837; null, homozygous diploid, systematic mutation set PMID:24360837
- ALG12 (dolichyl-P-Man:Man(7)GlcNAc(2)-PP-dolichol alpha-1,6-mannosyltransferase): null, heterozygous diploid, systematic mutation set PMID:24360837
